# Protein Synthesis: Leucine

Organism: Mus musculus
Source: SMPDB, Enrichment Map gene sets
Note: members projected from human orthologs

Genes (36):
Lars1 Rack1 Rpl11 Rpl13a Rpl17 Rpl18 Rpl18a Rpl19 Rpl22 Rpl23 Rpl24 Rpl26 Rpl32 Rpl37 Rpl39 Rpl4 Rpl7 Rplp1 Rplp2 Rps10 Rps11 Rps14 Rps15a Rps16 Rps18
Rps19 Rps21 Rps25 Rps26 Rps27 Rps3 Rps4x Rps5 Rps7 Rps9 Rpsa

Identifier: SMP0111873
